Organism: Bos taurus
Source: Gene Ontology annotations
Aspect: biological process
Evidence codes: IEA electronic annotation

Genes annotated directly (2):
- CADPS (calcium dependent secretion activator): involved in, IEA
- CADPS2 (calcium dependent secretion activator 2): involved in, IEA

Further genes annotated to more specific terms (2):
- STXBP1 (syntaxin binding protein 1)
- STXBP2 (syntaxin binding protein 2)

GO term: dense core granule exocytosis
The secretion of molecules (e.g. neuropeptides, insulin-related peptides or neuromodulators such as serotonin and dopamine) contained within a membrane-bounced dense core granule by fusion of the granule with the plasma membrane of a cell in response to increased cytosolic calcium levels.
Identifier: GO:1990504
Synonyms: dense core vesicle exocytosis
Parent terms: is a calcium-ion regulated exocytosis; is a dense core granule localization; is a establishment of vesicle localization
Child terms with annotated genes: neuronal dense core vesicle exocytosis (2)
